# Conventional Dendritic Cell 2a(cDC2a) Brain Mouse

Organism: Mus musculus
Source: Enrichr library CellMarker 2024
Set type: marker genes of a cell type
Resource: http://bio-bigdata.hrbmu.edu.cn/CellMarker/

Genes (14):
Ccr1 Cd9 Cdh17 Clec5a Dcstamp Epcam Ffar2 Id2 Itgae Ltb Plet1 Ppp1r14a Ppp1r1a Qpct
